Organism: Macaca mulatta
Source: Gene Ontology annotations
Aspect: biological process
Evidence codes: IEA electronic annotation

Genes annotated directly (1):
- SORL1 (sortilin related receptor 1): involved in, IEA

GO term: negative regulation of neurofibrillary tangle assembly
Any process that stops, prevents or reduces the frequency, rate or extent of neurofibrillary tangle assembly.
Identifier: GO:1902997
Synonyms: down regulation of neurofibrillary tangle assembly; down regulation of neurofibrillary tangle formation; down-regulation of neurofibrillary tangle assembly; down-regulation of neurofibrillary tangle formation; downregulation of neurofibrillary tangle assembly; downregulation of neurofibrillary tangle formation
Parent terms: is a negative regulation of inclusion body assembly; is a regulation of neurofibrillary tangle assembly
Regulates: negatively regulates neurofibrillary tangle assembly
